Organism: Aspergillus nidulans FGSC A4
Source: Gene Ontology annotations
Aspect: biological process
Evidence codes: IBA biological aspect of ancestor

Genes annotated directly (1):
- ANIA_08798 (UBA/TS-N domain protein): involved in, IBA

GO term: clathrin coat disassembly
The disaggregation of a clathrin coat into its constituent components; results in stripping or removing the clathrin coat from clathrin-coated vesicles (CCV) before fusing with their targets. CVVs transport cargo from plasma membrane and trans-Golgi to the endosomal system.
Identifier: GO:0072318
Synonyms: clathrin-coat disassembly; clathrin-coat uncoating; clathrin-coated vesicle uncoating
Parent terms: is a vesicle uncoating; part of clathrin-dependent endocytosis
